# CCNI2

Organism: Homo sapiens
Source: miEAA, miRTarBase mature

microRNAs (9):
- hsa-miR-548d-3p
- hsa-miR-548h-3p
- hsa-miR-548aa
- hsa-miR-548t-3p
- hsa-miR-548ap-3p
- hsa-miR-5000-5p
- hsa-miR-548bb-3p
- hsa-miR-548z
- hsa-miR-548ac
